phagophore assembly site membrane
Candida albicans SC5314, Gene Ontology annotations

A cellular membrane associated with the phagophore assembly site.

Identifier: GO:0034045
Synonyms: PAS membrane
Parent terms: is a membrane; part of phagophore assembly site
Aspect: cellular component
Evidence codes: IBA biological aspect of ancestor

Genes annotated directly: is active in, IBA (7):
ATG1, ATG11, ATG12, ATG18, ATG5, CAALFM_C103330CA, CAALFM_C405350WA
